congenital nongoitrous hypothyroidism 9
Xenopus tropicalis, Alliance of Genome Resources disease annotations

A congenital hypothyroidism characterized by a small thyroid gland with low free T4 levels and inappropriately normal levels of thyroid-stimulating hormone that has material basis in hemizygous mutation in the IRS4 gene on chromosome Xq22.3.

Identifier: DOID:0111835
Synonyms: CHNG9; IRS4-RELATED CONDITION
Parent terms: is a X-linked recessive disease; is a Congenital Nongoitrous Hypothyroidism
Evidence codes: IEA electronic annotation

Associated genes (1):
- irs4 (insulin receptor substrate 4): implicated via orthology, IEA based on IRS4 (Hsa)
